water channel activity
Escherichia coli K-12, Gene Ontology annotations

Enables the energy-independent facilitated diffusion of water through a transmembrane aqueous pore or channel.

Identifier: GO:0015250
Parent terms: is a water transmembrane transporter activity; is a channel activity
Aspect: molecular function
Evidence codes: IBA biological aspect of ancestor; IDA direct assay; IEA electronic annotation; IMP mutant phenotype

Genes annotated directly (1):
- aqpZ (water channel AqpZ): enables, IMP PMID:10400575; IDA PMID:10518952; IDA PMID:14691544; IEA; 1 more
